# dITP catabolic process (GO:0035863)

Organism: Homo sapiens
Source: miEAA, GO Annotations indirect mature

microRNAs (43):
hsa-miR-1228-3p, hsa-miR-1288-5p, hsa-miR-136-3p, hsa-miR-1909-5p, hsa-miR-2681-3p, hsa-miR-323b-3p, hsa-miR-329-3p, hsa-miR-362-3p, hsa-miR-3622a-3p, hsa-miR-3622b-3p, hsa-miR-3667-3p, hsa-miR-371b-3p, hsa-miR-371b-5p, hsa-miR-373-5p, hsa-miR-4287, hsa-miR-4290, hsa-miR-4299, hsa-miR-4330, hsa-miR-4456, hsa-miR-4490, hsa-miR-452-3p, hsa-miR-4685-3p, hsa-miR-4774-5p, hsa-miR-505-3p, hsa-miR-5088-3p,
hsa-miR-5100, hsa-miR-5189-3p, hsa-miR-526b-5p, hsa-miR-548q, hsa-miR-615-3p, hsa-miR-616-5p, hsa-miR-6512-3p, hsa-miR-6516-3p, hsa-miR-652-5p, hsa-miR-670-3p, hsa-miR-6720-5p, hsa-miR-6849-3p, hsa-miR-6865-3p, hsa-miR-6890-3p, hsa-miR-766-3p, hsa-miR-7978, hsa-miR-8485, hsa-miR-96-3p
